transcription termination site sequence-specific DNA binding
Xenopus tropicalis, Gene Ontology annotations

Binding to a sequence of DNA that promotes termination by RNA polymerase. The transcribed region might be described as a gene, cistron, or operon.

Identifier: GO:0001147
Parent terms: is a transcription cis-regulatory region binding
Aspect: molecular function
Evidence codes: IBA biological aspect of ancestor

Genes annotated directly (2):
- zgrf1 (zinc finger, GRF-type containing 1): enables, IBA
- setx (senataxin): enables, IBA
